Organism: Homo sapiens
Source: Human Reference Atlas ASCT+B tables
Organ: thymus
References: https://doi.org/10.1126/science.aay3224; https://doi.org/10.1126/sciimmunol.aah4447

Gene markers (10):
BIRC3, CD22, CD79A, FCER2, HLA-DQB1, HLA-DRA, IGHD, IGHM, MS4A1, TCL1A

Protein markers (4):
- CD19+
- CD20+
- IgD+
- IgM+

Cell type: naive B cell, thymus
Located in: medulla of thymus
